Organism: Mus musculus
Source: MSigDB 2026.2.Mm, GO biological process

Members (262):
Abcb7, Abcc1, Abcc9, Abcd1, Abcd2, Abcg2, Acod1, Acox1, Acp5, Adcy10, Adgrb1, Ager, Agt, Agtr1a, Ahr, Akt1, Aldh2, Alox12, Alox5, Aox3, Apoa4, App, Arf4, Arg2, Atg5,
Atox1, Atp5if1, Atp7a, Bcl2, Bco2, Bcr, Birc2, Birc3, Blvra, Blvrb, Bnip3, Brca1, Car3, Cat, Cbr1, Cbr1b, Cbs, Ccn1, Ccn2, Ccn6, Ccs, Cd177, Cd36, Cdkn1a, Cflar,
Clcn3, Cldn17, Clec7a, Col6a1, Coq7, Crp, Cryab, Ctns, Cuedc2, Cxcl1, Cyb5r4, Cyba, Cybb, Cycs, Cyct, Cygb, Cyp1a1, Cyp1a2, Cyp1b1, Cysltr1, Dcxr, Ddit4, Dhfr, Dmd, Drd5,
Duox1, Duox2, Duoxa1, Duoxa2, Edn1, Egfr, Eif5a, Eif6, Elavl1, Esr2, F2, F2rl1, Fam210b, Fancc, Fas, Fbln5, Foxm1, Foxo1, Foxo3, Fpr2, Fyn, G6pd2, G6pdx, Gadd45a, Gbf1,
Gch1, Gls2, Gnai2, Gnai3, Gpx1, Gpx3, Grb2, Grin1, Gstp1, Hbp1, Hdac4, Hdac6, Hif1a, Hk2, Hspd1, Hvcn1, Ier3, Il18, Il19, Il22, Il4, Immp2l, Inava, Ins1, Ins2,
Insr, Itgam, Itgb2, Itgb2l, Lcn2, Lep, Letmd1, Lipa, Lrrk2, Lypd10, Lypd11, Map3k7, Mapk14, Mapt, Mb, Met, Mfn2, Mfsd8, Mmp3, Mpo, Mpv17, Mpv17l, mt-Nd2, Mt3, Mycn,
Naglu, Ncf1, Ncf2, Ncf4, Ndufa4l2, Ndufc2, Ndufs3, Ndufs4, Ndufs6, Nfe2l2, Ngfr, Nnt, Nos2, Nos3, Nox1, Nox3, Nox4, Noxa1, Noxo1, Nqo1, Nqo2, Nrros, Ogt, P2rx7, Park7,
Parl, Pax2, Pdgfb, Pdgfrb, Pdk3, Pdk4, Pid1, Pikfyve, Pink1, Pla2r1, Plau, Plcg2, Plin5, Pmaip1, Pon3, Ppara, Prcp, Prdx1, Prdx2, Prdx3, Prdx4, Prdx5, Prdx6, Prdx6b, Prex1,
Prg3, Prkcd, Prkn, Ptgr1, Ptk2b, Pxdn, Rab27a, Rac1, Rac2, Rfk, Rhoa, Ripk1, Ripk3, Rnf41, Romo1, Sesn1, Sesn2, Sh3pxd2a, Sh3pxd2b, Shc1, Sirpa, Sirt1, Sirt2, Sirt3, Sirt5,
Slc1a1, Slc25a33, Slc5a3, Smarca4, Snca, Snord32a, Snord33, Snord34, Snord35a, Sod1, Sod2, Sod3, Sphk2, Stat3, Syk, Tafa4, Tfap2a, Tgfb1, Tgfbr2, Thbs1, Tigar, Tlr4, Tlr6, Tnf, Trim30a,
Trp53, Tspo, Tusc2, Txn1, Txnrd1, Tyrobp, Ucp1, Ucp2, Vav1, Vdac1, Zc3h12a, Zfp13

Gene list: GOBP_REACTIVE_OXYGEN_SPECIES_METABOLIC_PROCESS
reactive oxygen species metabolic process
Exact source: GO:0072593
